# REST (RE1 silencing transcription factor)

Organism: Homo sapiens
Source: ChEA3, ARCHS4 co-expression library
Content: the 300 genes whose expression follows the factor's most closely across public RNA-seq samples

Co-expressed genes (300):
LTV1, AP1S2P1, TDH, RNF32, AFG1L, ANTXRLP1, NCOR1P2, TOX4P1, NCOR1P1, COX7B2, ZNF736, DUXAP5, ADIG, NXF3, IQCF2, NCOR1P3, BOD1L2, FGF4, TRIM60P18, GDI1, WDHD1, IQCF6, ERICH2, RESF1, PLPPR2,
BRWD3, G3BP1, MAPRE3, VN1R40P, APOOP3, STXBP1, KBTBD3, HELLS, G2E3, RIF1, TRIM71, ZFP42, SCAF11, STYX, PRPF40A, BPTF, WAPL, TTC39B, SEZ6L2, SPMAP2L, USP28, APOO, NANOG, ARFGEF1, ZNF729,
EIF3E, CPE, ATP6V0A1, SINHCAF, TET1, QSER1, SCG3, SALL4, PTPRN2, MITD1, TPR, ATP11C, NAP1L1, SMARCC1, ATP6V0E2, DCP2, KLC2, PRDM14, PTAR1, GRINA, ARHGAP42, SLC38A1, RAB3A, CALM3, BRCA2,
ATP6AP1, NDRG4, MSH6, KIF20B, OR4Q2, ACTR3BP1, APLP1, TMEM59L, RTN1, GNAO1, BCAT1, RTL8C, MAPT, GNAS, SCG5, BARD1, L1TD1, NSD1, SF3B1, BEX1, CELF3, NLRP7, RUNDC3A, INA, SCAMP5,
ACAP3, ABHD12B, ENO2, RNF139, GJA1, SLC16A1, DNAJB2, CRIPTO, U2SURP, SMC4, NPM1, MINK1, FAM76B, ZNF281, USP37, MGA, ABR, MBTD1, ZNF676, DNAJC5, WEE1, STMN3, WBP2, APBB1, RTN3,
MAPK8IP1, MIS18BP1, PMS1, PRKACA, SMC3, XPO1, FLOT1, TOM1L2, PPP2R5B, N4BP2, ZNF207, NUP50, NR6A1, MAP3K1, CAMTA2, SYT7, TOLLIP, EIF3A, BRSK2, GNB2, NPDC1, XRCC5, TAGLN3, NMNAT2, SDF4,
MDN1, CLSTN3, SENP1, PNMA2, ATN1, RPL5, BNIP3P17, BTBD2, PPFIA3, DUSP8, CHD1, UBE2G1, THRA, ZMIZ2, NFASC, IDS, NCAM1, MAP7D1, GNB1, CLSTN1, RNF187, ERBIN, PODXL2, KIF1A, CD99L2,
PPP1R12C, EVI5L, DPPA2, FAM219A, BCLAF1, STK38L, MRE11, REEP2, MSH2, PCSK1N, CPSF2, ASPHD1, ATP6V0C, NASP, SCG2, GABPB1, APELA, EPN1, MAP1LC3A, STK26, KIF5A, CDCA7L, CLIP3, NANOGP8, RUSC2,
EPB41L1, ROCK1, SMG1, TMEM176B, RAB6B, STMN4, HMGB1, DCPH1, ZNF358, UTRN, MTSS2, NLRP2, PTPRN, ARHGAP11A, MAPK8IP3, NIPBL, ITPK1, LIN28A, RBM27, KTN1, TLE5, MAPK8IP2, CPLX2, NAPA, SMC2,
AMD1, MLLT1, OTUD4, SYT11, NSG2, CSE1L, USP9X, SRSF3, PPP1R2C, RFX7, PKD1, ATP9A, CEBPZ, AGAP3, FGD6, BEND4, BUB1, SV2A, PPP1R9B, CRMP1, CENPE, SLC22A17, PPP1R12A, CNTNAP1, CBL,
RBMS1, PRKCI, PDS5A, BNIP2, SYP, GPRIN1, SKIL, PCSK2, TBL1XR1, PAWR, SRSF10, NCS1, KIF3C, VN1R87P, NUCB1, PAICS, RNASEK, JARID2, MOB1A, RAB1B, KIF5C, NRSN2, DPPA4, TBC1D23, ASCC3,
CHGB, DNM1, YES1, CDK6, SNAP91, RAB3C, PTBP3, CBX7, CDK5R2, IQGAP2, PPP4R2, SH3GL2, ARL5A, SLTM, UNC13A, SERINC1, BRSK1, ENTPD6, NUFIP2, B4GAT1, CFL1, ATAD5, SSB, STMN2, GAA
